microRNA set: Hoxd13
Species: Mus musculus
Database: miEAA, TransmiR Transcription factors precursor

microRNAs (29):
mmu-mir-6976 mmu-mir-1947 mmu-mir-32 mmu-mir-5124a mmu-mir-199a-2 mmu-mir-615 mmu-mir-7006 mmu-mir-6899 mmu-mir-669n mmu-mir-3099 mmu-mir-7655 mmu-mir-707 mmu-mir-6769b mmu-let-7g mmu-mir-10b mmu-mir-101c mmu-mir-7061 mmu-mir-196b mmu-mir-214 mmu-mir-760 mmu-mir-3095 mmu-mir-7055 mmu-mir-6355 mmu-mir-6340 mmu-mir-688
mmu-mir-3074-1 mmu-mir-6897 mmu-mir-3075 mmu-mir-7687
